Organism: Homo sapiens
Source: Harmonizome dataset Pathway Commons Protein-Protein Interactions
Set type: interacting protein
Association: protein-protein associations from low-throughput or high-throughput protein-protein interaction data
Measurement: association by data aggregation

Genes (642):
AARS1, ABCE1, ACAT1, ACO2, ACP1, ACSM3, ACTB, ACTC1, ACTN4, ACTR2, ACTR3, ADAMTSL4, AFDN, AGFG1, AIMP2, AK2, AKR7A2, ALDH18A1, ALDOA, ALYREF, ANKHD1, ANKRD17, ANP32B, ANXA1, ANXA2,
AP2A1, AP2B1, AP2M1, AP2S1, APOE, APRT, ARAP1, ARCN1, ARF1, ARF5, ARL2, ARPC3, ARPC4, ASNS, ATAD3A, ATP5F1A, ATP5F1B, ATP5F1C, ATP5ME, ATP5PO, ATXN2L, BLVRB, BOLA2, BUB3, BYSL,
CACYBP, CAD, CAPN1, CAPNS1, CAPRIN1, CAPZA1, CAPZB, CBL, CBX3, CCAR1, CCL17, CCL22, CCT2, CCT3, CCT4, CCT5, CCT6A, CCT7, CCT8, CD2AP, CDK1, CFL1, CHCHD3, CHD4, CHMP2A,
CHMP4B, CIRBP, CLIC1, CLTA, CLTC, CNBP, CNOT1, COASY, COPA, CORO1C, CPSF7, CRKL, CSE1L, CSNK1A1, CSNK1A1L, CSNK2B, CTSD, CTSG, CTSH, CYCS, DARS1, DAZAP1, DBN1, DDAH2, DDOST,
DDX1, DDX17, DDX18, DDX21, DDX39B, DDX3X, DDX42, DDX5, DDX6, DECR1, DHX15, DHX16, DHX30, DHX9, DIAPH1, DIMT1, DNAJC7, DNM2, DNMT1, DRG1, DYNC1H1, EBNA1BP2, EDC4, EEF1A1, EEF1B2,
EEF1D, EEF1E1, EEF1G, EEF2, EFTUD2, EIF2S1, EIF3A, EIF3B, EIF3C, EIF3D, EIF3E, EIF3I, EIF3K, EIF3L, EIF4A1, EIF4A3, EIF4E, EIF4G1, EIF4G2, EIF4H, EIF6, ELANE, ELAVL1, EMD, ENO1,
EPN1, EPRS1, EPS15, EPS15L1, ERLIN1, ESD, ESYT1, ETF1, EWSR1, EZR, FARSB, FASN, FBL, FERMT3, FKBP4, FLNA, FLNB, FLNC, FLOT1, FSCN1, FUBP1, FUBP3, FUS, G3BP1, GALK1,
GANAB, GAPDH, GART, GCN1, GLRX3, GMPS, GNAI3, GNB1, GNB1L, GOLGA7, GP1BB, GRB2, GSTK1, GSTP1, GTF2B, GTPBP4, H1-10, H1-3, H1-4, H1-5, H2AC7, H2BC11, H2BC12, H2BC13, H3-4,
H3C15, H4C6, HADHA, HBA2, HBE1, HBG1, HBG2, HBZ, HEATR1, HIP1, HIP1R, HK2, HMGA1, HMGB1, HMGB2, HNRNPA0, HNRNPA1, HNRNPA2B1, HNRNPA3, HNRNPAB, HNRNPC, HNRNPD, HNRNPDL, HNRNPF, HNRNPH1,
HNRNPH3, HNRNPK, HNRNPL, HNRNPM, HNRNPR, HNRNPU, HP1BP3, HSD17B10, HSP90AA1, HSP90AB1, HSPA1B, HSPA5, HSPA8, HSPA9, HSPB1, HSPD1, HSPE1, IARS1, IGF2BP1, IGF2BP2, IGF2R, IGHG1, IL13, ILF2, ILF3,
IMMT, INPPL1, IPO5, IPO7, IQGAP1, IST1, ITGA4, ITGA5, ITGA9, ITGAD, ITGB1, ITGB7, ITSN2, KHSRP, KIDINS220, KIF2C, KPNA2, KPNB1, KRT1, KRT10, KRT16, KRT18, KRT19, KRT2, KRT6A,
KRT8, KRT9, LARP1, LARS1, LDHA, LDHB, LGALS1, LMNA, LMNB1, LONP1, LRPPRC, LRRC59, LSM3, LY6G5B, LYPLA1, LYPLA2, MACF1, MACROD1, MACROH2A1, MAP4, MAPK1, MAPRE1, MARS1, MATR3, MBNL1,
MCM2, MCM3, MCM4, MCM5, MCM6, MCM7, MDH2, MDN1, MEMO1, MIF, MRPL19, MRPL43, MRPS23, MRTO4, MSI2, MSN, MTHFD1, MTREX, MYBBP1A, MYH10, MYH9, MYL1, MYL12B, MYL4, MYL6,
MYO18A, NAA15, NAA38, NACA, NAPA, NAT10, NDUFA2, NDUFS1, NDUFS3, NONO, NOP56, NPM1, NQO1, NSUN2, NTPCR, NUCLEOLIN, NUDC, NUDT21, NUP155, NUP188, NUP205, NUP210, NUP214, NUP93, PABPC1,
PABPC4, PAFAH1B3, PAICS, PARP1, PCBP1, PCBP2, PCM1, PCMT1, PDCD10, PDCD6, PDCD6IP, PDHA1, PES1, PFDN2, PFKL, PFKP, PFN1, PGAM5, PHB1, PHB2, PHF5A, PHGDH, PI4KA, PICALM, PIK3R2,
PIN1, PKM, PLEC, PMVK, PNP, PPA1, PPIA, PPID, PPIH, PPIL1, PPP1CA, PPP1CB, PPP1CC, PPP2CA, PPP2R1A, PPT1, PRDX1, PRDX2, PRDX3, PRDX6, PRKDC, PRMT1, PRMT5, PRPF3, PRPF8,
PRRC2C, PSMA1, PSMA3, PSMA4, PSMA5, PSMA6, PSMA7, PSMB1, PSMB2, PSMB6, PSMC5, PSMC6, PSMD11, PSMD12, PSMD13, PSMD2, PSMD3, PSMD9, PSME3, PTBP1, PTGES3, PTK2, PTK2B, PTPN11, PTPN23,
PUM1, PXN, PYCR1, PYCR2, QARS, QKI, RAB10, RAB35, RAB5C, RAC1, RAC2, RACK1, RALY, RAN, RANBP1, RAP1B, RAP2B, RARS1, RAVER1, RBM14, RBM3, RBM4, RBMX, RCC1, RCC2,
RFC4, RPA1, RPL10, RPL10A, RPL11, RPL12, RPL13, RPL13A, RPL14, RPL15, RPL17, RPL18, RPL18A, RPL19, RPL21, RPL22, RPL23, RPL23A, RPL24, RPL26, RPL27A, RPL28, RPL3, RPL30, RPL31,
RPL32, RPL35, RPL36, RPL38, RPL4, RPL5, RPL6, RPL7, RPL7A, RPL8, RPLP0, RPN1, RPS10, RPS11, RPS12, RPS13, RPS14, RPS15A, RPS16, RPS17, RPS18, RPS19, RPS2, RPS20, RPS21,
RPS23, RPS24, RPS25, RPS26, RPS27, RPS27A, RPS28, RPS3, RPS3A, RPS4X, RPS5, RPS6, RPS7, RPS8, RPS9, RPSA, RSL1D1, RUVBL2, S100A7, S100A8, SAR1B, SARS1, SART3, SCAP, SCRIB,
SDCBP, SDHA, SDHB, SEC24C, SEC31A, SEC61B, SEPTIN11, SEPTIN7, SF1, SF3B3, SFPQ, SLC25A5, SLC2A1, SLIRP, SMAP2, SMARCA4, SMARCA5, SMCHD1, SNAP29, SND1, SNRNP200, SNRNP70, SNRPA1, SNRPD1, SNRPD2,
SNRPD3, SNRPF, SNU13, SNX3, SPTBN1, SRC, SRI, SRM, SRP14, SRP9, SRSF1, SRSF6, SRSF9, SSRP1, STAT5B, STIP1, STMN1, STOM, STON2, STRAP, SYK, SYNCRIP, TAGLN2, TALDO1, TARDBP,
TARS1, TBC1D15, TCERG1, TCP1, TFAM, TFRC, THBS1, THOC2, TIA1, TIAL1, TLN1, TMPO, TNF, TNPO1, TOMM34, TOP1, TOP2A, TPR, TRAP1, TRAPPC3, TRIM28, TTC9C, TTLL12, TUBA1B, TUBB,
TUBB4B, TUBB6, TUFM, TXN, TYMS, U2AF2, UBAP2L, UBB, UBC, UBE2M, UBE2N, UBE2NL, UBL5, UBR4, UCK2, UPF1, UTP18, VAMP8, VAPA, VARS1, VASP, VCL, VCP, VDAC1, VDAC2,
VIM, VPS35, VTA1, WDR36, XPO1, XPO5, XRCC5, XRCC6, YARS1, YBX1, YES1, YTHDF2, YWHAB, YWHAE, YWHAG, YWHAZ, ZYX

Gene list: VCAM1
vascular cell adhesion molecule 1. This gene is a member of the Ig superfamily and encodes a cell surface sialoglycoprotein expressed by cytokine-activated endothelium. This type I membrane protein mediates leukocyte-endothelial cell adhesion and signal transduction, and may play a role in the development of artherosclerosis and rheumatoid arthritis. Three alternatively spliced transcripts encoding different isoforms have been described for this gene. [provided by RefSeq, Dec 2010] (NCBI Entrez Gene Database, 7412)
Link: http://www.ncbi.nlm.nih.gov/gene/7412
